Relations of Homo sapiens RMND1 in curated interaction databases, through Pathway Commons

RMND1 interacts with ACAD9 (BioGRID) [PMID 32877691]; ACOT2 (BioGRID) [PMID 32877691]; AFG3L2 (BioGRID) [PMID 32877691]; AIFM1 (BioGRID) [PMID 32877691]; ATP5F1D (BioGRID) [PMID 32877691]; B3GALT5 (BioGRID) [PMID 33961781]; B3GAT2 (BioGRID) [PMID 33961781]; BTNL9 (BioGRID) [PMID 33961781]; C3AR1 (IntAct/BioGRID) [PMID 28514442]; C5AR1 (BioGRID) [PMID 33961781]; CACNG4 (IntAct/BioGRID) [PMID 26186194, 28514442, 33961781]; CCR6 (BioGRID) [PMID 33961781]; CHCHD3 (BioGRID) [PMID 32877691]; CHODL (BioGRID) [PMID 33961781]; CHST12 (IntAct/BioGRID) [PMID 28514442, 33961781]; CHST7 (BioGRID) [PMID 33961781]; CHSY3 (IntAct/BioGRID) [PMID 28514442, 33961781]; CLPB (BioGRID) [PMID 32877691]; CLPX (BioGRID) [PMID 32877691]; COQ5 (BioGRID) [PMID 32877691]; COX15 (BioGRID) [PMID 32877691]; COX4I1 (BioGRID) [PMID 32877691]; COX5A (BioGRID) [PMID 32877691]; COX5B (BioGRID) [PMID 32877691]; COX6A1 (BioGRID) [PMID 32877691].
RMND1 interacts with COX6B1 (BioGRID) [PMID 32877691]; COX6C (BioGRID) [PMID 32877691]; COX7A2L (BioGRID) [PMID 32877691]; CR1L (BioGRID) [PMID 33961781]; CRELD1 (BioGRID) [PMID 33961781]; CTSB (BioGRID) [PMID 32877691]; DAP3 (BioGRID) [PMID 32877691]; DDRGK1 (IntAct/BioGRID) [PMID 26186194, 28514442, 33961781]; DDX39A (BioGRID) [PMID 32393512]; DEFB104A (IntAct/BioGRID) [PMID 28514442, 33961781]; DEFB104B (IntAct/BioGRID) [PMID 28514442, 33961781]; DHX30 (BioGRID) [PMID 32877691]; DLST (BioGRID) [PMID 32877691]; DNAJC1 (IntAct/BioGRID) [PMID 28514442, 33961781]; ECHS1 (BioGRID) [PMID 32877691]; ECSIT (BioGRID) [PMID 32877691]; EFNA4 (BioGRID) [PMID 33961781]; ELAC2 (BioGRID) [PMID 32877691]; ERAL1 (BioGRID) [PMID 32877691]; ESR2 (BioGRID) [PMID 29509190]; ETFA (BioGRID) [PMID 32877691]; ETFB (BioGRID) [PMID 32877691]; FAM9B (IntAct/BioGRID) [PMID 25416956]; FFAR1 (BioGRID) [PMID 33961781]; FOXA1 (BioGRID) [PMID 30572598].
RMND1 interacts with FPR2 (IntAct/BioGRID) [PMID 28514442, 33961781]; GALNT16 (IntAct/BioGRID) [PMID 28514442, 33961781]; GALNT2 (BioGRID) [PMID 33961781]; GALNT6 (IntAct/BioGRID) [PMID 28514442, 33961781]; GALNT7 (IntAct/BioGRID) [PMID 28514442]; GALNT8 (BioGRID) [PMID 33961781]; GLS (BioGRID) [PMID 32877691]; GLT6D1 (BioGRID) [PMID 33961781]; GLT8D2 (IntAct/BioGRID) [PMID 26186194, 28514442, 33961781]; GLUD1 (BioGRID) [PMID 32877691]; GPC1 (BioGRID) [PMID 33961781]; GPR17 (BioGRID) [PMID 33961781]; HADHA (BioGRID) [PMID 32877691]; HNF4A (BIND) [PMID 14988562]; HNRNPUL2 (BioGRID) [PMID 32877691]; HSCB (IntAct/BioGRID) [PMID 28380382]; HSD17B3 (BioGRID) [PMID 33961781]; HSDL2 (BioGRID) [PMID 32877691]; HTR2C (IntAct/BioGRID) [PMID 28514442, 33961781]; IARS2 (BioGRID) [PMID 32877691]; IMMT (BioGRID) [PMID 32877691]; IPPK (IntAct/BioGRID) [PMID 28514442, 33961781]; IVD (BioGRID) [PMID 32877691]; KAT5 (IntAct) [PMID 32814053]; KCNH2 (BioGRID) [PMID 33961781].
RMND1 interacts with KIF14 (BioGRID) [PMID 31586073]; KLRK1 (BioGRID) [PMID 33961781]; KRTCAP2 (BioGRID) [PMID 33961781]; LARS2 (BioGRID) [PMID 32877691]; LEAP2 (BioGRID) [PMID 33961781]; LETM1 (BioGRID) [PMID 32877691]; LMO3 (IntAct) [PMID 32814053]; LPAR1 (IntAct/BioGRID) [PMID 26186194, 28514442, 33961781]; LPAR2 (BioGRID) [PMID 33961781]; LRPPRC (BioGRID) [PMID 32877691]; LY6G5C (BioGRID) [PMID 32877691]; MFNG (BioGRID) [PMID 33961781]; MLNR (BioGRID) [PMID 33961781]; MRPL12 (BioGRID) [PMID 32877691]; MRPL37 (BioGRID) [PMID 32877691]; MRPL44 (BioGRID) [PMID 32877691]; MRPS10 (BioGRID) [PMID 32877691]; MRPS14 (BioGRID) [PMID 32877691]; MRPS16 (BioGRID) [PMID 32877691]; MRPS17 (BioGRID) [PMID 32877691]; MRPS18B (BioGRID) [PMID 32877691]; MRPS2 (BioGRID) [PMID 32877691]; MRPS22 (BioGRID) [PMID 32877691]; MRPS23 (BioGRID) [PMID 32877691]; MRPS24 (BioGRID) [PMID 32877691].
RMND1 interacts with MRPS25 (BioGRID) [PMID 32877691]; MRPS26 (BioGRID) [PMID 32877691]; MRPS27 (BioGRID) [PMID 32877691]; MRPS28 (BioGRID) [PMID 32877691]; MRPS31 (BioGRID) [PMID 32877691]; MRPS34 (BioGRID) [PMID 32877691]; MRPS35 (BioGRID) [PMID 32877691]; MRPS5 (BioGRID) [PMID 32877691]; MRPS6 (BioGRID) [PMID 32877691]; MRPS7 (BioGRID) [PMID 32877691]; MRPS9 (BioGRID) [PMID 32877691]; MT-CO2 (BioGRID) [PMID 32877691]; MTX2 (BioGRID) [PMID 32877691]; MYH10 (BioGRID) [PMID 32877691]; MYO1C (BioGRID) [PMID 32877691]; MYO1D (BioGRID) [PMID 32877691]; NDUFA12 (BioGRID) [PMID 32877691]; NDUFA4 (BioGRID) [PMID 27499296]; NDUFA5 (BioGRID) [PMID 32877691]; NDUFA6 (BioGRID) [PMID 32877691]; NDUFA8 (BioGRID) [PMID 32877691]; NDUFA9 (BioGRID) [PMID 32877691]; NDUFAF1 (BioGRID) [PMID 32877691]; NDUFAF3 (BioGRID) [PMID 32877691]; NDUFAF4 (BioGRID) [PMID 32877691].
RMND1 interacts with NDUFAF5 (BioGRID) [PMID 32877691]; NDUFB10 (BioGRID) [PMID 32877691]; NDUFS1 (BioGRID) [PMID 32877691]; NDUFS2 (BioGRID) [PMID 32877691]; NDUFS3 (BioGRID) [PMID 32877691]; NDUFS6 (BioGRID) [PMID 32877691]; NDUFS7 (BioGRID) [PMID 32877691]; NDUFS8 (BioGRID) [PMID 32877691]; NDUFV1 (BioGRID) [PMID 32877691]; NDUFV3 (BioGRID) [PMID 32877691]; NFS1 (BioGRID) [PMID 32877691]; OCIAD1 (BioGRID) [PMID 32877691]; OCIAD2 (BioGRID) [PMID 32877691]; OGDH (BioGRID) [PMID 32877691]; ONECUT1 (BIND) [PMID 14988562]; OXA1L (BioGRID) [PMID 32877691]; P2RY12 (BioGRID) [PMID 26186194]; P2RY2 (BioGRID) [PMID 33961781]; PDE3A (BioGRID) [PMID 33961781]; PDK3 (BioGRID) [PMID 32877691]; PDPR (BioGRID) [PMID 32877691]; PGA3 (BioGRID) [PMID 33961781]; PHB1 (BioGRID) [PMID 32877691]; PLEKHA4 (BioGRID) [PMID 31091453]; PLEKHM3 (BioGRID) [PMID 33961781].
RMND1 interacts with PLGRKT (BioGRID) [PMID 32877691]; POLDIP2 (BioGRID) [PMID 32877691]; PPIB (IntAct) [PMID 32814053]; PPIF (BioGRID) [PMID 32877691]; PRKCA (IntAct) [PMID 32814053]; PRORP (BioGRID) [PMID 32877691]; PTCD3 (BioGRID) [PMID 32877691]; PTGFRN (BioGRID) [PMID 33961781]; PTPRN2 (BioGRID) [PMID 28675297]; PTPRT (BioGRID) [PMID 33961781]; PUS1 (BioGRID) [PMID 32877691]; PYCR1 (BioGRID) [PMID 32877691]; PYCR2 (BioGRID) [PMID 32877691]; RETREG3 (IntAct/BioGRID) [PMID 26186194, 28514442, 33961781]; RIC3 (IntAct/BioGRID) [PMID 26186194, 28514442, 33961781]; RNF4 (BioGRID) [PMID 29180619]; RXFP4 (IntAct/BioGRID) [PMID 28514442, 33961781]; RXYLT1 (IntAct/BioGRID) [PMID 28514442, 33961781]; S1PR4 (BioGRID) [PMID 33961781]; SAMM50 (BioGRID) [PMID 32877691]; SDHA (BioGRID) [PMID 32877691]; SETDB1 (IntAct) [PMID 32814053]; SHMT2 (BioGRID) [PMID 32877691]; SLC30A9 (BioGRID) [PMID 32877691]; SLC39A4 (IntAct/BioGRID) [PMID 26186194, 28514442].
RMND1 interacts with SLC39A9 (IntAct/BioGRID) [PMID 28514442, 33961781]; SLC51B (BioGRID) [PMID 33961781]; SLIRP (BioGRID) [PMID 32877691]; SMIM21 (BioGRID) [PMID 33961781]; SPPL2B (IntAct/BioGRID) [PMID 28514442, 33961781]; SRPRB (IntAct/BioGRID) [PMID 26186194, 28514442, 33961781]; ST3GAL1 (IntAct/BioGRID) [PMID 28514442, 33961781]; ST3GAL4 (BioGRID) [PMID 26186194]; STOML2 (BioGRID) [PMID 32877691]; TACO1 (BioGRID) [PMID 32877691]; TARS2 (BioGRID) [PMID 32877691]; TEFM (BioGRID) [PMID 32877691]; TIMM44 (BioGRID) [PMID 32877691]; TIMMDC1 (BioGRID) [PMID 32877691]; TMEM106B (BioGRID) [PMID 33961781]; TMEM43 (BioGRID) [PMID 33961781]; TPST2 (BioGRID) [PMID 33961781]; TPTE2 (IntAct/BioGRID) [PMID 28514442, 33961781]; TRARG1 (IntAct/BioGRID) [PMID 26186194, 28514442, 33961781]; UXS1 (IntAct/BioGRID) [PMID 28514442, 33961781]; VARS2 (BioGRID) [PMID 32877691]; VWA8 (BioGRID) [PMID 32877691]; YWHAG (IntAct) [PMID 32814053]; ZRANB1 (BioGRID) [PMID 33853758, 35944360].